# TG(20:2n6/22:2(13Z,16Z)/20:4(5Z,8Z,11Z,14Z))

Organism: Homo sapiens
Source: Harmonizome dataset HMDB Metabolites of Enzymes
Set type: metabolite
Association: protein-metabolite associations by manual literature curation
Measurement: association by literature curation

Genes (34):
- MTTP (microsomal triglyceride transfer protein)
- CEL (carboxyl ester lipase)
- PNLIP (pancreatic lipase)
- CES1 (carboxylesterase 1)
- APOA5 (apolipoprotein A5)
- CPT2 (carnitine palmitoyltransferase 2)
- SLC27A1 (solute carrier family 27 member 1)
- APOA4 (apolipoprotein A4)
- DGAT1 (diacylglycerol O-acyltransferase 1)
- APOA1 (apolipoprotein A1)
- MOGAT3 (monoacylglycerol O-acyltransferase 3)
- LPL (lipoprotein lipase)
- LIPA (lipase A, lysosomal acid type)
- CPT1B (carnitine palmitoyltransferase 1B)
- DGAT2 (diacylglycerol O-acyltransferase 2)
- PLB1 (phospholipase B1)
- PNPLA4 (patatin like domain 4, phospholipase and triacylglycerol lipase)
- LIPG (lipase G, endothelial type)
- APOC3 (apolipoprotein C3)
- APOE (apolipoprotein E)
- APOB (apolipoprotein B)
- PNLIPRP2 (pancreatic lipase related protein 2 (gene/pseudogene))
- MGLL (monoglyceride lipase)
- PNLIPRP1 (pancreatic lipase related protein 1)
- MOGAT2 (monoacylglycerol O-acyltransferase 2)
- LIPC (lipase C, hepatic type)
- LIPE (lipase E, hormone sensitive type)
- CD36 (CD36 molecule (CD36 blood group))
- PNPLA3 (patatin like domain 3, 1-acylglycerol-3-phosphate O-acyltransferase)
- P4HB (prolyl 4-hydroxylase subunit beta)
- CPT1A (carnitine palmitoyltransferase 1A)
- LIPF (lipase F, gastric type)
- CETP (cholesteryl ester transfer protein)
- MOGAT1 (monoacylglycerol O-acyltransferase 1)

Link: http://www.hmdb.ca/metabolites/HMDB53526
